Organism: Homo sapiens
Source: miEAA, miRTarBase mature

microRNAs (1):
- hsa-miR-335-5p

microRNA set: VTCN1
